AHDC1 (AT-hook DNA binding motif containing 1)
Homo sapiens, ChEA3 tissue library, cervix

Content: genes co-expressed with the factor in samples of this tissue

Co-expressed genes (300):
MAFF, NEUROD2, SINHCAFP3, AC073055.2, AL513523.1, AL513523.2, CAMK2B, HLA-DMA, FGF23, GPR84, DOCK2, Z97634.3, AC090498.1, COX17, LY96, RNASE6, ZPR1, CD300E, NEDD4L, ATAD3C, CD48, RUNX3, BST1, RALYL, BMPR1B,
LPAR4, NCF2, PIK3AP1, CTSS, LY86, TREM1, CLEC12A, CYBB, RPL36A-HNRNPH2, CTB-63M22.1, KCNJ2, RP11-139K1.2, CD52, S100A12, SELENOK, AQP9, RASGEF1B, TYROBP, SERPINB9, CLEC4D, GPR183, FCGR3A, RP11-706O15.8, CHURC1-FNTB, AC091633.2,
CLEC4E, BCL2A1, AC016739.2, PDGFA, PLEK, APOBEC3D, TFEC, HAVCR2, COMMD6, FCER1G, CARD16, LPXN, S100A8, CD53, CYTIP, TNFSF13B, TMSB4XP4, ITGAX, MS4A6A, CLEC7A, GMFG, RPL24P2, CXCL14, IGSF6, PECAM1,
PNPLA8, KGD4, AIF1, ATP5PF, LCP1, NOD2, NLRP3, TLR2, FCAR, AC069542.1, XCL2, EIF1B, TLR4, GAPT, ADGRE3, CASP1, PILRA, PIK3R5, CLEC5A, LGALS2, CCL3, ARHGDIB, GIMAP4, LILRA3, LCP2,
CD58, CHST5, IL1B, LRRC56, RP11-48B14.1, CPB1, FGL2, SS18L2, SLA, RP11-1046B16.1, PTPRC, IL2RG, PSENEN, TBXAS1, LYZ, ZNF302, PLAC8, AC016708.2, KMO, EVI2A, SLAMF7, CKLF-CMTM1, FCGR2B, IRF8, CD3D,
AC006386.1, AC012005.1, PCDHA5, CD163, TANK, LRRC69, FERMT3, FPR3, VSIG4, CCNB3P1, RGS1, GLRX, SLC9A4, TLR8, CCL3L3, CD69, PRKCB, RP11-588L15.1, TMEM35B, RHOH, RPL36AL, TMBIM4, LCMT2, RP11-113I24.1, PLAUR,
RP11-382D8.5, CD84, RPS6KA6, MS4A4A, PSTPIP2, EREG, NPL, CTD-2287O16.1, IL1RN, TNFAIP6, C1orf162, LSM3, LILRA2, CCL4, ATP5F1A, TNF, C1orf54, CCRL2, CD36, STX11, MILR1, ANKRD22, NFKBID, MGST2, MAFB,
CD4, CMTM7, SCYL3, ATP5F1EP2, CH17-60O17.11, IGHVII-44-2D, DNMT3A, TNFRSF1B, CH17-8C20.5, ADAM28, CD86, CCL4L2, LYN, MS4A7, CSTA, KLHL6, RP11-405L18.4, RPL10P3, EAF2, DAPP1, FCN1, ARHGAP15, RPL34, RP3-455J7.3, RIT1,
MAEA, FBXO33, IAH1, CTD-2061E19.1, P2RX4, DNAJC15, RP11-809N15.3, AL592183.1, DBI, GRM3, IFI30, ARHGAP25, MTRNR2L3, RBX1, HCLS1, LAMTOR3, ABRACL, MYO9A, TNFAIP8, RP11-745O10.4, CCR5, AOAH, HLA-DPB1, UQCR10, PTPRE,
C9orf72, CADM1, ZNF90, SNX10, RPS18P12, HAMP, KCNJ15, AL353898.1, SIGLEC15, GIMAP2, ATP5MG, RP11-771F20.1, KCNJ3, NOP10, APOC1, ITGB2, SDHD, EYA1, HLA-DRB1, RNF181, RASSF2, RPL3P4, GBP2, ZEB2, PIK3CG,
HLA-DPA1, GPR85, NDUFA6, MRC1, COXFA4, FCGRT, SLC7A7, MRPS33, ALOX5AP, CCL2, NPC2, FPR1, PHACTR1, CCR1, SERPINA1, CCL7, ADAMDEC1, LIMS1, IL10RA, ATG3, CFP, TBC1D7, S100B, LILRA1, TMEM50B,
APOC2, LPAR6, ZNF267, GPR132, FBXO6, MRPL57, GTF2H5, SDCBP, MTCO2P12, G0S2, HLA-DRB3, RPL21P131, SAMSN1, CD83, RPL34P26, AC017079.4, TPMT, MTHFS, MTND1P23, AC005480.1, FGR, COX16, NR1I3, RP11-244J10.1, ATP6V0E1
